X-linked myopathy with excessive autophagy
Caenorhabditis elegans, Alliance of Genome Resources disease annotations

A myopathy that is characterized by childhood onset of progressive muscle weakness and atrophy primarily affecting the proximal muscles in males between 5 and 10 years old, has material basis in mutation in the VMA21 gene on chromosome Xq28.

Identifier: DOID:0050760
Synonyms: MEAX; XMEA
Parent terms: is a X-linked recessive disease; is a myopathy
Evidence codes: IEA electronic annotation

Associated genes (2):
- pdcd-2 (MYND-type domain-containing protein): implicated via orthology, IEA based on VMA21 (Sce)
- R07E5.7 (vacuolar ATPase assembly integral membrane protein VMA21): implicated via orthology, IEA based on VMA21 (Hsa)
